Organism: Drosophila melanogaster
Source: Gene Ontology annotations
Aspect: biological process
Evidence codes: IBA biological aspect of ancestor; ISS sequence or structural similarity

Genes annotated directly (1):
- CG3149 (uncharacterized protein): involved in, ISS; IBA

GO term: glycolipid translocation
The translocation, or flipping, of glycolipid molecules from one monolayer of a membrane bilayer to the opposite monolayer.
Identifier: GO:0034203
Parent terms: is a lipid translocation; is a glycolipid transport
